Organism: Danio rerio
Source: Alliance of Genome Resources disease annotations
Evidence codes: IEA electronic annotation

Associated genes (2):
- frmd3 (FERM domain containing 3): implicated via orthology, IEA based on Frmd5 (Dme)
- frmd5b (FERM domain containing 5b): implicated via orthology, IEA based on FRMD5 (Hsa), Frmd5 (Dme)

Disease: neurodevelopmental disorder with eye movement abnormalities and ataxia
An autosomal dominant intellectual developmental disorder that is characterized by global developmental delay apparent from infancy and that has material basis in heterozygous mutation in the FRMD5 gene on chromosome 15q15. Affected individuals show delayed walking with an unsteady gait, variably impaired intellectual development, learning disabilities, and speech difficulties.
Identifier: DOID:0081275
Synonyms: FRMD5-related condition; NEDEMA
Parent terms: is a autosomal dominant intellectual developmental disorder; is a Ataxia; is a Eye Abnormalities
